Organism: Homo sapiens
Source: GenCC gene-disease validity submissions

Genes (1):
- ARPC5 (actin related protein 2/3 complex subunit 5): moderate (autosomal recessive, Ambry Genetics); strong (autosomal recessive, PanelApp Australia) PMID:37349293 PMID:37382373

Disease: immunodeficiency 113 with autoimmunity and autoinflammation
Identifier: MONDO:0957920
